Gene list: Prelimbic area, layer 1
Species: Mus musculus (genes given as human orthologs)
Database: Harmonizome dataset Allen Brain Atlas Adult Mouse Brain Tissue Gene Expression Profiles
Set type: tissue
Association: gene-tissue associations by differential expression of gene across tissues
Measurement: gene expression by in situ hybridization

High expression (1254):
ATP5MC1, RORC, RIMBP2, GLG1, IPO5, CSNK1G1, EMC2, SMYD3, POLR1D, MEA1, TPGS2, STXBP5, DDX50, SLC43A3, TRIM32, FAM234B, STX7, ALDH1A3, DECR2, MAPK8IP3, HIGD1C, PIP5K1A, WDR47, AGL, DDX6,
RAD23B, CTTNBP2NL, TIMM13, GLT8D2, TCTN2, CEP162, CDK2AP2, LACTB2, SEPTIN9, ADAM15, RBM45, GON4L, DXO, TRUB2, NLGN1, PRDM15, FRY, FBRSL1, CDC50A, ADCY2, ATP6V0C, GNL1, DHX16, COX7B, PMM1,
DNMT3L, WBP11, HSPH1, SPRED1, UBE2E3, ATL1, PJA1, OGFOD2, ASTN1, TPD52, ABI1, HSPBP1, DHX9, STAU2, WDR83, SLC35F5, NOXRED1, KIFBP, GPAT4, NOL4, YEATS4, DMXL2, PHYH, SPOCK1, AGO1,
LDLRAD4, COPZ1, VPS4B, PRKACB, RALGAPB, ECHDC2, HPSE2, IRF2BP1, BARD1, SLC3A2, GFRA2, TEX30, SLCO1A2, HKDC1, MYH10, FHOD3, CLK4, ZNF365, VPS33A, ARHGAP1, NLGN3, PTP4A3, LZTR1, CFAP77, KIF4A,
ADAM10, SQLE, TBK1, RAPGEF5, UBR3, NEU1, TOR1AIP1, ZMYM6, CLEC4A, MRPS34, USP37, USP27X, SIRT7, GIT1, COG3, EIF2S2, CGGBP1, MEGF9, RGMB, DOK3, GANAB, POLR1H, SSNA1, ARFGEF1, LRRC19,
TMED9, LRRC59, SRSF10, CEP89, MAPK1, RIC8A, GSPT2, GML, NIPA2, SPG7, WDR26, SH3GLB2, KIF21B, AHDC1, FBXW7, MTMR6, RPE, OAZ1, SERINC4, CHRNA9, HPGD, TM4SF5, LOXL4, PPP3R2, NABP1,
LHFPL4, LASP1, BOLA1, RAD18, TES, HPRT1, FXR2, BRSK2, WNT7A, HDAC9, SUSD4, CFP, LRP4, SEC11A, C18orf32, KALRN, DDX3Y, NEUROG2, WDR48, NFXL1, KRT75, HNRNPK, CHSY3, DIS3L2, PDHA1,
TFAM, WDR17, TLK1, USP22, FBXO25, VMP1, CCDC116, RUFY2, LARP6, TNNC1, NBEAL2, MAN1C1, ARL14, PPP3R1, VAMP5, ASB15, DYNLRB1, CDK13, KIAA1549L, IFRD1, PTPRH, DHX57, ZFP36L2, KLHL22, NAGK,
POP7, IPO7, FMN2, LBR, PPP1R11, C12orf57, USP14, CFAP299, GPR19, CSPG5, LRRC30, DUSP7, ALPK3, KCNG2, CAPN5, B3GALT1, IDS, CRKL, EGR2, ADGRF4, KIAA0040, PSMD12, P4HTM, CCDC66, UBE2D3,
AIPL1, RANBP9, NIPSNAP1, CST6, GPR26, TUBAL3, MEF2D, HEY1, RNF114, BOD1, CUEDC1, SORT1, SPATA25, CAP2, PSMB4, DNTTIP2, PTER, CNRIP1, RAB3A, PMPCA, GLB1L3, AHCTF1, HDDC2, DDX18, ATP9A,
OR52I2, FBXL7, PDGFC, TDRD6, SF3B2, MTF2, PSMB6, ACO1, CALHM6, NAPEPLD, FIGLA, OR51I2, HACE1, DENND1A, MTARC2, ATP6V0E2, FREM2, TRIM10, MIER1, TRERF1, KIF24, FER1L5, MYSM1, EPHX4, C1orf52,
PRR14, CACNA1B, ATP6V1E1, MPST, CLIP1, RPAP3, NOS3, UQCR11, CXXC1, RAB20, ZMYND15, PIBF1, NUDT3, SYF2, GK5, CCDC182, CAB39, NR2C2, SCGB3A1, CDKN2B, KLHL32, STRAP, SMPX, FCHO1, GALNT7,
CLCN2, NEURL1B, KCTD13, DYNLL1, ADRA1D, MMP17, PALMD, SAMD12, PTDSS1, RIPOR1, TUSC1, SLC22A2, FAM32A, FCGBP, KPNA1, GIPC1, ITPA, RBPMS, KCNJ3, R3HDML, ABR, RB1CC1, GPR141, OTOP2, DCST1,
DUOX1, PSMD2, MAP4K1, MAMSTR, NUP210L, CDK10, PNMA2, HINT3, UBE2O, PM20D2, AP5B1, POLR2F, OXNAD1, MAF1, DTX2, IQCE, DTNA, C1QTNF6, CHD1, KCNG3, MTMR12, PHRF1, PPP1R35, HDGFL2, POU2F2,
BTBD10, PKD2L2, SLC25A14, KDM5C, JMJD1C, FGFBP1, ALDH3A1, SMARCA4, CDKN2A, DNAJC13, KLHDC1, SARS2, KLHDC8B, NAA25, USP28, SCP2D1, EIF2S1, LRIG3, CHCHD2, UHMK1, APBA2, E4F1, OR51T1, RUFY1, DCTN4,
TTYH1, RNF20, MYDGF, IL1A, NIT1, SLC12A1, CSTF2T, CHN1, WNK2, MMRN1, DTWD1, PCDH10, ARID5A, TRIM23, NAPA, CMTM2, CARNMT1, PGAP4, PSME3, ATG12, FARP1, ITGB3BP, ZNF266, CDYL2, CHRNA1,
KCNH7, NHLRC3, STOM, SELP, AMBP, OSGEPL1, MARCHF9, TEKT3, GTPBP2, SLC66A1, UBE4A, NDUFS4, NUBPL, RHOV, ZSCAN21, PPP4R2, KRI1, FLNC, GARIN5A, DTX4, MIDN, VPS45, ATP1A1, BTG2, IRAK1BP1,
SAFB, MED14, ARMC10, EPHB6, KHDRBS1, SLC26A4, OR4Q3, TSPAN5, MCOLN1, WIPF2, RLIM, SUSD5, ITGAM, MED22, DYNC2LI1, SLC16A8, KCNT2, NDUFAF8, PTEN, TSN, RAN, ABHD8, BBS1, ZFP2, MRPL41,
CDK7, DYTN, ALDOB, HAS2, ELP1, NOCT, UBE2B, KDM5B, HEATR5B, PSMD11, ING2, ZNF394, CYRIB, FOSB, SMCO2, CENPO, MTMR4, ISY1-RAB43, YIPF1, BLVRB, ASAP2, RTN4RL2, SHC2, BRPF3, FBXL2,
UXT, RNF186, ZNF565, GPBP1, PLPP7, CLPSL2, FBH1, GEMIN6, PCDHA13, XKR4, CIAO2A, IFT54, KCNH6, MBIP, SLC2A8, SNAPC4, OBI1, POLR3H, NAA15, DDX42, RAB26, ENO1, PLD4, NEIL2, CNTN4,
LDB2, ST13, RILPL2, COX7A1, NRTN, MAGI2, SBNO1, TRAPPC14, CASC3, RAPSN, LRMDA, ZNF251, GUF1, UNC13B, GABBR1, STK32C, MRPL50, AQP8, CREG2, NHP2, OTUB2, PPP1CA, LSR, CLEC4G, CCDC125,
ZNF697, ZNF397, PAX7, NFKB2, EXD2, C15orf40, MEI1, DNAJC14, GATC, IL1RN, RAB6B, CXCL17, SPRED2, ENDOG, STK33, PTGS2, DHDDS, CCDC154, PP2D1, WHR1, SLC22A6, LTK, GRM3, WDR25, RALGAPA1,
SMNDC1, PLEKHA5, KCNH3, ATG9B, RTL6, PTPN1, SEC61A2, NWD2, HIVEP3, SH3YL1, TBC1D5, WWP2, SULF2, KIAA1191, C11orf58, MRPS18C, BLTP1, FRMPD4, UPF3A, JAK2, SKIC8, BPIFA2, VPS8, TESK1, SIRPB1,
PSME4, ANKRD33B, SLC19A3, CD72, A3GALT2, MACO1, ARRDC5, DMTN, ZDHHC7, SLC7A7, KPNB1, TOM1L1, NUBP2, MPLKIP, RPL27A, LRRK1, HAUS5, IER5L, TENM4, ACVR1C, DHX38, ATG5, SIDT1, DNM2, MTMR3,
SERAC1, UGT2A2, NECAP2, CDCA3, PPRC1, C7orf25, SLC30A10, NLN, RAP2B, STK40, GPAT3, SPATA31G1, OR4D6, TRIB1, PPP1R12A, ELP4, GRK4, TMEM64, ZNF839, KCNB2, PAMR1, SETD5, PCDHA2, ATP6V1A, TIMMDC1,
ADAMTS13, FGR, COMMD2, OXA1L, LYZL1, DYDC2, URM1, UXS1, FBXL14, LOC728637, MPHOSPH10, DOCK5, UCHL5, SOX6, CNOT8, CACNA1E, MAP2K2, LRRC73, UTP25, SAG, ATP6V1F, TOMM22, INIP, MZF1, EGR1,
DPP7, EBI3, PRPF18, MAP3K10, KCNMB2, DENR, BTAF1, MED25, HADH, SHISA5, TMEM240, DAPP1, SERPINF2, ADGRL1, SHOC1, ADRM1, INTS2, CYP24A1, OTULINL, CCDC159, TAF12, DDN, CLDN9, OSTM1, KLHL18,
GADD45G, KIAA0753, NHLH1, ROS1, PLOD2, PLCG1, HSP90AB1, C5AR2, PCDHGC5, BRIP1, LPAR3, EPOR, DPEP2, TFR2, CLP1, SPSB3, TCEA3, PDGFB, CDC27, FSCN1, PTPMT1, C19orf53, INTS15, SIN3B, AQP3,
ZFYVE26, TSNAX, TRMT10A, TNN, MELK, PYGO2, VPS36, PGAM1, CSN2, CDK9, DUSP18, KLHL20, BTN2A2, CCBE1, KCNQ1, ZNF786, BPIFA1, CIMAP1C, EP300, ARC, ZFTA, BFSP2, WEE1, HEATR3, MVP,
LZTS3, DARS2, TTLL1, SMC4, TM9SF3, VAPA, PRKCE, DYRK2, SEC61B, GSTM1, PCDHGA11, AFDN, GPR162, KCNN4, PKN1, SYT17, HSPG2, PAK1IP1, MTHFS, CSGALNACT1, IRF2BPL, EVC, SS18, ITM2C, CIB2,
URGCP, ARHGAP42, EDN2, RAC3, DNM1, PKMYT1, LY6D, CAMSAP2, LRP6, NMNAT1, PCDHA6, ZNF292, SPOUT1, ACTN1, SALL4, FGFR1OP2, EPC1, SUCLG1, HIP1R, SPRYD7, HEG1, SRD5A3, CAMK1G, HNRNPUL2, POLR2K,
MYOT, CACNA2D1, CLCN1, LOC100129924, LRP3, ESYT2, HTR2B, MOV10L1, UBTD2, PDPK1, LRRC66, DCX, ENTPD8, SCHIP1, RAB44, CTU1, TMBIM4, CLEC18B, RASL12, C6orf62, B4GALT3, FGF2, WNT7B, ATG2B, SLC61A1,
MMP21, GTF3A, NIN, CDH5, EPB41L2, EPHA2, ZNF182, COX4I2, GREB1L, AATF, ZNF3, ADRA2C, GPATCH2L, NTRK3, SH2B2, TIA1, CLNK, COG4, CSTF1, EXOC5, UGT2A1, NGEF, CTLA4, FBXL17, SSU72,
BRD10, HIVEP2, CCNYL1, WNT5A, KHSRP, ANKRD39, EXOC3L4, PAK6, LMNA, CASP2, STRN, SEC61A1, PADI1, IKZF4, UTP4, CIP2A, MRFAP1, FAM216A, UVSSA, GSDMA, PPCDC, STXBP5L, CHRNE, LIPG, ZNF385A,
SLC39A1, IQCK, C1D, IPO9, NCAN, ANGPTL3, MUSK, ECSCR, FHL2, UMPS, ZNF354B, DAXX, PMEPA1, NUMB, BAK1, AK4, SFT2D1, MAPK12, RAPGEFL1, TMEM181, DCTN6, HERC6, SENP3, SPPL3, METTL9,
KDM4D, ZC3H11A, THAP11, SLC1A7, ETNK1, MMP1, MAP3K14, RAB11FIP3, IL10, MYOD1, GSPT1, TERF1, CIMAP1A, NDST3, XCL1, NFAT5, UNC45A, DPP3, RHOA, VPS50, RIMS4, CREBBP, PHF5A, GPRC5A, GRM6,
SERPINA12, DCSTAMP, SERPINA5, SMYD1, CHMP2A, RNASE9, DAZ2, RPL7L1, MTFP1, KIAA0319, LTC4S, KDM3A, CHRM1, PDE4DIP, CRYL1, IFNE, ZFP36, AMBN, EGLN1, CEMIP, ROR1, ARHGEF19, VPS53, MGMT, MED28,
ZNF14, CATSPERD, SLC13A2, RNF10, AGBL3, BTBD9, GSE1, MCTP1, GRK6, NUP205, OR2AG1, SPACA7, FRAS1, UTP3, HTATIP2, DHX36, KBTBD12, ZNF639, KCNF1, TAS2R31, CACNB3, DEDD, LDHA, TNR, HMGN1,
NEO1, TEX11, EPOP, PROS1, HIPK3, CCT8L2, CFAP20, DOCK7, ATF6, SMIM7, BRINP2, THPO, KMT5B, NFYB, SAR1A, EIF2A, SLC4A3, ANXA11, ELP2, GDPD4, MGAT5, GRK2, DKKL1, MRPL16, UBL4A,
METTL25B, MAN1A2, BCL11A, CLTRN, C5orf46, DENND4C, GRB14, CYFIP2, BMP2K, IL34, TMOD1, SZRD1, AP1S3, BANK1, MTRFR, CSPP1, FAR1, CYSLTR2, CYB5R4, BRF2, NPLOC4, MIA3, BST1, CHUK, CLOCK,
RASAL1, MXD1, DMAC1, SULT1C2, RPF2, EVI5, PSMB10, PEX11G, CD3G, CST5, LEP, RAB6A, KLHL34, NRAP, RBM28, POLR2D, ATG4C, VPS26A, H4C16, SLC22A25, LIPF, C19orf38, TOM1, XIRP1, ADNP,
HMGCR, TLE2, FCGR1A, SGSM2, DLC1, LANCL2, SLC67A1, ASPM, MTO1, PLCB1, GNL3, ARFGEF3, C12orf43, NME8, SSB, SRD5A2, PIK3C2G, SLC71A2, TSLIG2, LGR6, CDH11, MTMR1, FBXW5, OTUD4, TRMT1,
MGAT4A, DERL2, PIR, TRPC6, TNIK, NEK3, STAT5A, BMP3, LSAMP, ZNF729, LMX1B, RPS19BP1, CCDC13, LBX1, DISP3, EPG5, VAC14, SUB1, NLRP9, DGKD, DR1, SLC35C1, VIPR1, FSCN3, AJAP1,
SIAH1, NXPE4, PPP1R7, IGSF8, RNASE2, FGF5, MBTPS2, OSBP, CENPP, ZNF516, TSACC, CD2, KCNB1, HOXD1, MLLT11, LARGE2, GSTM4, TMEM232, TTYH3, RCN3, SP7, PRSS12, TLCD2, ROCK1, SLC35D1,
FAM171B, KMO, SETDB1, RYBP, ANGEL1, ZNF559-ZNF177, TMED6, SCN2A, ATP8A1, TRAPPC12, SLC25A44, TRIM11, NUDT15, KCTD20, TPRG1, PTGER3, SERTAD1, PRAG1, CRELD1, TECPR2, TBX22, MBD3L1, CERS3, UTP15, GRK5,
CEP128, PSMA5, VPS26B, SYNPR, CPSF4L, MIF4GD, FAT3, CYB5A, AQP2, SMAD2, ZNF664, BAP1, XRCC4, PCDHGB2, XRN2, EPHA3, MGAT3, CASQ1, HNRNPH3, ABHD14A, ST8SIA3, NSG2, NMUR2, ZNF672, NUP153,
SSBP3, FAT4, TAGAP, CLPP, MSS51, LRIT1, ASXL3, MAN1A1, VPS54, LSM10, DPYS, STRN3, PPP1R3B, MED13L, CYP2F1, UBE2D1, UBD, ENDOU, CTDP1, YY1, DNAJC19, TNFRSF11A, CRABP1, OR1L6, DUSP6,
SYT16, PURG, FHIT, SLC36A2, RAP1B, FIRRM, MLF2, SLC30A1, ENY2, EXOC3, ZKSCAN5, FGF17, TTC13, EIPR1, HECTD4, OR4K5, FUBP3, REG1A, ABCB7, SERPINA11, MET, HECW2, ZBTB46, LGALSL, MCFD2,
INTS10, NCCRP1, BCORL1, ALPK2, GNL2, PREP, TAF9B, HAUS1, NDC80, APBB1, MRE11, TFPI2, RACK1, MUC15, MPHOSPH8, AQP5, CABP2, TMEM185B, PSME1, RPL27, CDH7, SECISBP2L, ZPBP, FAM131B, TSHR,
PALM3, ELP3, TREML1, KCNMB4, CTSA, IL2RA, MRPL9, TMX2, KIAA0825, ATP6V0B, FAM124A, UPK3B, USP18, LDB1, CACNG3, GRB2, EIF5A, AGBL4, LIN7B, UBXN2A, POMGNT2, RPGRIP1, WDR54, MATN2, TAF1,
S100A3, RNF4, EGR4, WDR82

Low expression (355):
MYO1D LAMA1 KCNA10 RERE SEMA4F WNT10B KIF16B FAM111A TMEM253 RABL2A PDCD1LG2 NAAA SNED1 GFI1 SEM1 ABHD3 ATP5PO USP54 CD93 PLEKHG3 PCDH9 FGF1 UBP1 CYS1 KCNN3
XKR7 POU2AF1 OSMR PDCL3 GAS2 LTB4R RBL1 H2BC10 PHF10 USF2 SUN2 OTOA PKP1 LGALS4 MRGPRF INPP4B FOXR2 TMEM38B CDKN2D CHDH CYP1A2 TNNT3 WDR86 FAM219B CFAP43
SLC25A12 ITGB4 CHRM2 SLC25A33 PADI6 AGA HMGCS2 FAM149B1 TCF21 EMC4 PDCD2 IFNG SLC17A6 TSSK2 ST8SIA6 MSN CCPG1 FLYWCH2 MAP2 BBS10 DRAP1 NKPD1 CCDC127 SARS1 LATS2
GSTO1 POMC OGDH SLC31A2 IL21 SPICE1 SPATC1 AIG1 SIGMAR1 COL4A3 CRYAB POLA1 NKAIN1 VWA2 DELE1 MTMR10 ARHGEF40 HEPACAM LNPEP HS3ST1 ALG14 STEAP4 C6orf136 NRSN2 RPUSD4
ADAMTS4 SUN5 METTL6 ANK1 SHKBP1 RHOG DCAF12L2 MRPL39 BCL2L14 STAC2 LCP1 KCTD5 WNT2B TXNL4A MRPS24 OSBPL6 CPLX1 RETREG2 NEFH PLA2G5 RPS27A RAB27A LCP2 C12orf56 PCTP
FNBP1 USH1C SLC25A36 VDR FBXO44 COX6B2 GPR84 WRN ADAMTS14 GALM ARL5B SMIM1 SECISBP2 GCKR OLIG2 VPS37B BEND6 CMTM7 CYP2S1 SERINC1 CCT2 P2RX5 ITPRIPL1 IRF6 KIZ
FOXD2 MAPKAPK5 PHGDH ACSL6 TUBB4A POU2AF2 IRAG1 RANBP10 EIF4G2 CDCA2 DNAJC15 AURKB GATM TSFM TLN2 HEYL KIF1A GMPR2 CCDC157 RPS24 TAL2 CARHSP1 ABHD14B SLC45A3 AIMP2
C1orf198 CERS2 RGS3 PDLIM2 ATXN10 LETM2 MAP3K8 CSRP1 AKR1C4 DLGAP4 TCAIM C1orf21 NPR2 KLB B4GALT4 ADD2 SIK3 ZHX2 LRRC1 SLC5A6 SSBP1 DDT CCDC8 TMEM125 SPINK5
PHACTR2 KYNU SLC7A6 TIMM8B NUDT21 COX10 PLTP MAP2K6 NFE2L1 MAP4K4 FITM2 CALML4 ADAM23 TDRD9 RASSF1 IQUB RNASE4 FANCE DNALI1 RNF185 DBI ERGIC2 IGF2BP1 SCARA5 TMEM14C
TIMM9 LIG1 GAS6 ZSWIM9 SFPQ PLA2G10 RPS6KB2 FIZ1 TRPT1 SARNP GJC3 RHBDF2 SLC9A1 MTRR G6PC2 ALDH5A1 SDR9C7 TRPC4AP EXTL2 PLA2G7 GPCPD1 TTYH2 NEU3 TMEM120A DOCK10
SERPINA6 CHST3 LEMD2 HHEX PEG3 CAPS2 SLC35E4 DEXI PIK3C2B VEGFA MMP19 ADIPOR2 MME ATP5PF PARD6A LYNX1 GPATCH2 MEX3A CLDN11 SHROOM4 STIM1 G3BP1 TBX15 BORA NUP37
SPACA1 NDST4 COMMD7 RGS10 ZBTB43 NOL11 MBP UNC13C TANC1 DNM3 FRMD4B DCN SLAIN1 ADGRF2P DEPP1 POLR3GL ZBTB20 FAM199X IGSF10 PSMD10 MASTL MOAP1 ACTA1 TOP3A SEMA3B
TM7SF2 LUC7L2 IL1R1 RAB30 NYX DPYSL4 STARD9 MAP7D1 LRRC32 TIMP4 AURKAIP1 RABEPK DTX3L NDUFB7 KRT18 SLC25A24 TRIM59 PNKD CTSC TTC12 APP HPS3 CROT CXCR6 FN1
CSRP3 CACHD1 ALDOA NELFB QDPR TPMT PLK1 ADAMTSL4 CEP57L1 SMG9 SLC30A8 PDE3A FGL2 ZNF423 ELOVL5 DDI2 SLCO4A1 MTUS1 LILRA5 C1orf115 INTS9 LRRC49 CTSK SIAH3 PHYHIPL
GNG5 P2RY13 GSKIP MAP3K6 EDN1
